# aortic atherosclerosis

Organism: Mus musculus
Source: Rat Genome Database disease ontology annotations
Evidence codes: IEP expression pattern; IGI genetic interaction; IMP mutant phenotype; ISO sequence orthology

An atherosclerosis of the aorta.

Genes annotated directly (14):
- Abca1 (ATP-binding cassette, sub-family A member 1): ISO PMID:33035679
- Apoe (apolipoprotein E): ISO PMID:29459263
- Capn1 (calpain 1): ISO PMID:23006733
- Edn1 (endothelin 1): exacerbates, ISO PMID:32533834
- Icam1 (intercellular adhesion molecule 1): treatment, ISO PMID:32397494
- Il33 (interleukin 33): ISO PMID:31043075
- Ldlr (low density lipoprotein receptor): ISO PMID:29459263
- Mir223 (microRNA 223): IEP PMID:26065992
- Myocd (myocardin): ISO PMID:33035679 | exacerbates, IMP PMID:33035679
- Nox1 (NADPH oxidase 1): ameliorates, IMP PMID:32533834
- Ppbp (pro-platelet basic protein): ISO PMID:17045893
- Sele (selectin, endothelial cell): treatment, ISO PMID:32397494
- Soat1 (sterol O-acyltransferase 1): ameliorates, IGI PMID:30282838
- Vcam1 (vascular cell adhesion molecule 1): treatment, ISO PMID:32397494

Identifier: DOID:10230
Synonyms: atherosclerosis of aorta
Parent terms: is a atherosclerosis; is a aortic disease
